# prothoracic leg taste bristle ascending tarsal chemosensory neuron

Organism: Drosophila melanogaster
Source: Alliance of Genome Resources curated wild-type expression

Ascending tarsal chemosensory neuron of the adult that innervates a prothoracic leg tarsal taste bristle (Kwon et al., 2014, Thoma et al., 2016, Tsubouchi et al., 2017).

Genes expressed here (3):
- Gr61a (Gustatory receptor 61a): (adult stage, in situ reporter) PMID:26893070
- Gr64e (Gustatory receptor 64e): (adult stage, in situ reporter) PMID:26893070
- Gr64f (Gustatory receptor 64f): (adult stage, in situ reporter) PMID:26893070

Identifier: FBbt:00111620
Synonyms: prothoracic atGRN
Parent terms: is a leg taste bristle ascending tarsal chemosensory neuron; is a prothoracic leg taste bristle chemosensory neuron
